immune system cancer
Homo sapiens, Harmonizome dataset DISEASES Experimental Gene-Disease Association Evidence Scores

An organ system cancer located_in the immune system that is characterized by uncontrolled cellular proliferation in organs of the immune system. (Human Disease Ontology, DOID_0060083)

Set type: disease
Association: gene-disease associations by integrating evidence from experimental studies
Measurement: genetic association by data aggregation from genome-wide association and other genetic association studies

Genes (85):
IRF4 JAK2 IKZF1 PRRT1 MICB BAK1 ARID5B DNAH11 WSB1 HLA-DRB1 RPLP1 C6orf15 ACOXL HLA-DQA2 FARP2 IRF8 PRKD2 PYGL TP63 IL13 ULK4 PAPOLG OR8U3 OR10W1 MAP1LC3B2
ST8SIA6 HLA-DQA1 MTAP CDKN2A TIGD4 DKK1 SP140 MYRIP NLRC5 CDC42BPB CEBPE ZNF221 CNTF DTNB FKRP CYLC2 SPATS2L IL15 PPP2R5E SLCO3A1 DDC PTPRJ SKA1 CCDC170 INTS10
RYR2 TBXAS1 NCOA3 PPP4R4 ELMO1 DGKB KCNE4 PPARGC1A ST6GALNAC3 VSTM2A MMADHC CPEB1 WDR11 PDE4B CENPF MAGI2 NOX3 RIT2 BRMS1L PRMT3 KCNMB2 ERAP1 GCSAML CAST LMBRD2
CFHR2 POLR1D BACH2 NPFFR1 MAML2 GATA3 TIGAR DISC1 PARD3 METTL4
